ACTR5 (Homo sapiens): relations recorded in curated interaction databases

ACTR5 interacts with ACTB (BioGRID) [PMID 33961781]; ACTL6A (IntAct/BioGRID/HPRD) [PMID 16230350, 17721549, 26496610, 35831314]; ACTR6 (HPRD) [PMID 16230350]; ACTR8 (IntAct/BioGRID/HPRD) [PMID 16230350, 17721549, 18163988, 26496610]; BCL7C (IntAct/BioGRID) [PMID 28514442]; BRD2 (BioGRID) [PMID 31753913]; BRD3 (BioGRID) [PMID 30554943, 31753913]; BRD4 (BioGRID) [PMID 30554943]; BRD8 (HPRD) [PMID 16230350]; CSNK2B (IntAct/BioGRID) [PMID 21900206]; DDB1 (IntAct/DIP/BioGRID) [PMID 20855601]; DICER1 (IntAct/BioGRID) [PMID 26496610]; DMAP1 (HPRD) [PMID 16230350]; DPF2 (BioGRID) [PMID 28533407]; EEF1AKMT3 (BioGRID) [PMID 33961781]; EFTUD2 (BioGRID) [PMID 28515276]; EIF4G1 (IntAct/BioGRID) [PMID 26496610]; ELF1 (IntAct/BioGRID) [PMID 35140242]; ELF4 (IntAct/BioGRID) [PMID 35140242]; ELK3 (IntAct/BioGRID) [PMID 35140242]; EP400 (HPRD) [PMID 16230350]; EPC1 (HPRD) [PMID 16230350]; ESR1 (IntAct/BioGRID) [PMID 31527615]; ESR2 (BioGRID) [PMID 29509190]; EXO1 (IntAct/BioGRID) [PMID 26496610].
ACTR5 interacts with FAF2 (IntAct/BioGRID) [PMID 26496610]; FGFBP1 (BioGRID) [PMID 33961781]; FMNL1 (IntAct/BioGRID) [PMID 26496610]; H2AC4 (IntAct/BioGRID) [PMID 27248496, 29643506]; H2AC8 (IntAct/BioGRID) [PMID 27248496, 29643506]; H2AX (IntAct) [PMID 19014934]; H2BC11 (IntAct) [PMID 29643506]; H2BC3 (BioGRID) [PMID 27248496]; H3C1 (IntAct) [PMID 29643506]; H3C10 (IntAct) [PMID 29643506]; H3C11 (IntAct) [PMID 29643506]; H3C12 (IntAct) [PMID 29643506]; H3C2 (IntAct) [PMID 29643506]; H3C3 (IntAct) [PMID 29643506]; H3C4 (IntAct) [PMID 29643506]; H3C6 (IntAct) [PMID 29643506]; H3C7 (IntAct) [PMID 29643506]; H3C8 (IntAct) [PMID 29643506]; H4C1 (IntAct/BioGRID) [PMID 27248496, 29643506, 30804502]; H4C11 (IntAct/BioGRID) [PMID 27248496, 29643506, 30804502]; H4C12 (IntAct/BioGRID) [PMID 27248496, 29643506, 30804502]; H4C13 (IntAct/BioGRID) [PMID 27248496, 29643506, 30804502]; H4C14 (IntAct/BioGRID) [PMID 27248496, 29643506, 30804502]; H4C15 (IntAct/BioGRID) [PMID 27248496, 29643506, 30804502]; H4C16 (IntAct/BioGRID) [PMID 27248496, 29643506, 30804502].
ACTR5 interacts with H4C2 (IntAct/BioGRID) [PMID 27248496, 29643506, 30804502]; H4C3 (IntAct/BioGRID) [PMID 27248496, 29643506, 30804502]; H4C4 (IntAct/BioGRID) [PMID 27248496, 29643506, 30804502]; H4C5 (IntAct/BioGRID) [PMID 27248496, 29643506, 30804502]; H4C6 (IntAct/BioGRID) [PMID 27248496, 29643506, 30804502]; H4C8 (IntAct/BioGRID) [PMID 27248496, 29643506, 30804502]; H4C9 (IntAct/BioGRID) [PMID 27248496, 29643506, 30804502]; HECW2 (BioGRID) [PMID 24163370]; HEXIM1 (IntAct/BioGRID) [PMID 26496610]; HNF4A (BIND) [PMID 14988562]; ING3 (HPRD) [PMID 16230350]; INO80 (IntAct/DIP/BioGRID) [PMID 17721549, 19014934, 20197409, 20855601, 21303910, 26344197 and 4 more]; INO80B (IntAct/BioGRID/HPRD) [PMID 16230350, 17721549, 26496610, 28561026, 29643506]; INO80C (IntAct/BioGRID/HPRD) [PMID 16230350, 17721549, 26496610, 33961781, 35271311]; INO80D (IntAct/BioGRID/HPRD) [PMID 16230350, 17721549, 26496610]; INO80E (IntAct/BioGRID/HPRD) [PMID 16230350, 17721549, 18922472, 21303910, 26344197, 26496610 and 1 more]; INTS7 (IntAct/BioGRID) [PMID 26496610]; JPH3 (BioGRID) [PMID 33961781]; KAT5 (HPRD) [PMID 16230350]; KLF12 (IntAct/BioGRID) [PMID 35140242]; KLF5 (IntAct/BioGRID) [PMID 26496610]; KLF8 (IntAct/BioGRID) [PMID 35140242]; KNTC1 (IntAct/BioGRID) [PMID 26496610]; MCRS1 (IntAct/BioGRID/HPRD) [PMID 16230350, 17721549, 26496610]; MEAF6 (HPRD) [PMID 16230350].
ACTR5 interacts with MICALL1 (IntAct/BioGRID) [PMID 26496610]; MKI67 (IntAct/BioGRID) [PMID 26949251]; MORF4L1 (HPRD) [PMID 16230350]; MORF4L2 (HPRD) [PMID 16230350]; MRGBP (HPRD) [PMID 16230350]; NARF (IntAct/BioGRID) [PMID 26496610]; NFRKB (IntAct/BioGRID/HPRD) [PMID 16230350, 17721549, 26344197, 26496610]; NPAS1 (BioGRID) [PMID 33961781]; NPRL2 (BioGRID) [PMID 33961781]; NUP43 (BioGRID) [PMID 37689310]; PDF (IntAct/BioGRID) [PMID 26496610]; PIH1D1 (BioGRID) [PMID 28515276]; PLXNA3 (IntAct/BioGRID) [PMID 26496610]; PPL (IntAct/BioGRID) [PMID 32296183]; PPM1A (IntAct/BioGRID) [PMID 26496610]; PRKN (BioGRID) [PMID 35256949]; PSG11 (BioGRID) [PMID 33961781]; RAMP2 (HPRD) [PMID 16230350]; RNPS1 (BioGRID) [PMID 33961781]; RUVBL1 (IntAct/BioGRID/HPRD) [PMID 16230350, 17721549, 22939629, 26496610, 28514442, 29643506 and 3 more]; RUVBL2 (IntAct/BioGRID/HPRD) [PMID 16230350, 17643375, 17721549, 26496610, 28514442, 29643506 and 3 more]; SPICE1 (IntAct/BioGRID) [PMID 26496610]; SRCAP (HPRD) [PMID 16230350]; TBRG1 (IntAct/BioGRID) [PMID 26496610]; TFPT (IntAct/BioGRID) [PMID 17721549, 26496610, 33961781].
ACTR5 interacts with TOMM20 (IntAct/BioGRID) [PMID 26496610]; TROAP (HPRD) [PMID 16230350]; TRRAP (HPRD) [PMID 16230350]; UBXN6 (BioGRID) [PMID 33961781]; UCHL5 (IntAct/BioGRID) [PMID 17721549, 18922472, 26186194, 26496610, 28514442, 33961781 and 1 more]; VPS72 (HPRD) [PMID 16230350]; WBP2NL (IntAct/BioGRID) [PMID 26186194, 28514442, 33961781]; YEATS4 (HPRD) [PMID 16230350]; YY1 (IntAct/BioGRID) [PMID 17721549, 18026119, 26496610, 27705803, 35140242, 35271311 and 1 more]; ZNF148 (IntAct/BioGRID) [PMID 26496610]; ZNHIT1 (HPRD) [PMID 16230350].
ACTR5 is in a complex with ACTL6A (IntAct/CORUM) [PMID 14681455, 16230350, 20971067, 21303910, 23979016, 24792115 and 5 more]; ACTR8 (IntAct/CORUM) [PMID 14681455, 16230350, 20971067, 21303910, 23979016, 24792115 and 5 more]; INO80 (IntAct/CORUM) [PMID 14681455, 16230350, 20971067, 21303910, 23979016, 24792115 and 5 more]; INO80B (IntAct/CORUM) [PMID 14681455, 16230350, 20971067, 21303910, 23979016, 24792115 and 5 more]; INO80C (IntAct/CORUM) [PMID 14681455, 16230350, 20971067, 21303910, 23979016, 24792115 and 5 more]; INO80D (IntAct/CORUM) [PMID 14681455, 16230350, 20971067, 21303910, 23979016, 24792115 and 5 more]; INO80E (IntAct/CORUM) [PMID 14681455, 16230350, 20971067, 21303910, 23979016, 24792115 and 5 more]; MCRS1 (IntAct/CORUM) [PMID 14681455, 16230350, 20971067, 21303910, 23979016, 24792115 and 5 more]; NFRKB (IntAct/CORUM) [PMID 14681455, 16230350, 20971067, 21303910, 23979016, 24792115 and 5 more]; RUVBL1 (IntAct/CORUM) [PMID 14681455, 16230350, 20971067, 21303910, 23979016, 24792115 and 5 more]; RUVBL2 (IntAct/CORUM) [PMID 14681455, 16230350, 20971067, 21303910, 23979016, 24792115 and 5 more]; TCF3 (CORUM) [PMID 16230350]; TFPT (IntAct) [PMID 14681455, 20971067, 21303910, 23979016, 24792115, 25016522 and 4 more]; UCHL5 (IntAct) [PMID 14681455, 20971067, 21303910, 23979016, 24792115, 25016522 and 4 more]; YY1 (IntAct) [PMID 14681455, 20971067, 21303910, 23979016, 24792115, 25016522 and 4 more].